# ascl1

Organism: Homo sapiens
Source: Harmonizome dataset GeneRIF Biological Term Annotations
Set type: biological term
Association: gene-biological term associations from literature-supported statements describing functions of genes
Measurement: association by literature curation

achaete-scute family bHLH transcription factor 1. This gene encodes a member of the basic helix-loop-helix (BHLH) family of transcription factors. The protein activates transcription by binding to the E box (5'-CANNTG-3'). Dimerization with other BHLH proteins is required for efficient DNA binding. This protein plays a role in the neuronal commitment and differentiation and in the generation of olfactory and autonomic neurons. Mutations in this gene may contribute to the congenital central hypoventilation syndrome (CCHS) phenotype in rare cases. [provided by RefSeq, Jul 2008] (NCBI Entrez Gene Database, 429)

Genes (17):
ASCL1 DKK1 HES1 ID1 MGMT MIR375 MMP7 MT-ND1 NEUROD1 NKX2-2 NOTCH1 POU3F2 RET SOX1 SOX10 TPH1 WT1
